microRNA set: HMGCS1
Species: Homo sapiens
Database: miEAA, miRTarBase mature

microRNAs (43):
hsa-miR-2113, hsa-miR-769-3p, hsa-miR-4670-3p, hsa-miR-3926, hsa-miR-3150b-3p, hsa-miR-23b-3p, hsa-miR-335-5p, hsa-miR-130a-5p, hsa-miR-607, hsa-miR-4797-5p, hsa-miR-23c, hsa-miR-3915, hsa-miR-210-3p, hsa-miR-155-5p, hsa-miR-8055, hsa-miR-5193, hsa-let-7b-5p, hsa-miR-583, hsa-miR-96-5p, hsa-miR-1224-5p, hsa-miR-6506-3p, hsa-miR-19b-3p, hsa-miR-92a-3p, hsa-miR-548s, hsa-miR-1304-5p,
hsa-miR-4279, hsa-miR-660-3p, hsa-miR-3184-3p, hsa-miR-202-3p, hsa-miR-6858-5p, hsa-miR-1301-3p, hsa-miR-1305, hsa-miR-186-5p, hsa-miR-3176, hsa-miR-4689, hsa-miR-18a-5p, hsa-miR-5087, hsa-miR-6881-3p, hsa-miR-147b-3p, hsa-miR-23a-3p, hsa-miR-877-3p, hsa-miR-4784, hsa-miR-192-5p
